Organism: Mus musculus
Source: SMPDB, Enrichment Map gene sets
Note: members projected from human orthologs

Genes (8):
Prkcb, Plcb1, Gnb1, Itpr1, Hrh1, Nfkb1, Gng2, Gnaq

Pathway: Mepyramine H1-Antihistamine Action
Identifier: SMP0057583
